# negative regulation of neuroblast migration (GO:0061855)

Organism: Rattus norvegicus
Source: miEAA, GO Annotations indirect mature

microRNAs (1):
rno-miR-9a-3p
